Set: cochlear hair cell degeneration
Species: Mus musculus (genes given as human orthologs)
Database: Harmonizome dataset MPO Gene-Phenotype Associations
Description: degeneration or loss of the sensory epithelial cells of the cochlea; these cells are in synaptic contact with the auditory nerve (Mammalian Phenotype Ontology, MP_0004362)
Link: http://www.informatics.jax.org/searches/Phat.cgi?id=MP:0004362
Set type: phenotype
Association: gene-phenotype associations from phenotyping studies of knockout mice
Measurement: association by various assays depending on phenotype

Genes (78):
ADGRV1 ALG10 APOE ATOH1 ATP2B2 ATP8B1 BARHL1 CACNA1D CASP3 CDH23 CDKN2D CELSR1 CLDN11 CLDN14 CLDN9 CLIC5 EDNRB ESPN FBXO2 FZD4 GABRA5 GABRB2 GABRB3 GATA3 GFI1
GJB6 GPX1 GRID1 GRXCR1 IDUA KCNJ10 KCNMA1 KCNQ1 KCNQ4 KIT LHFPL5 LOC102723475 LOXHD1 LRTOMT MARVELD2 MCOLN3 MIR96 MPV17 MSRB3 MYO3A MYO6 MYO7A NDP NGFR PAX8
PCDH15 POLG POU4F3 PSAP PTPRQ RDX S1PR2 SCARB2 SLC12A6 SLC12A7 SLC19A2 SLC1A3 SLC26A4 SLC26A5 SLC4A7 SOD1 SRRM4 SUN1 SYNE4 SYNJ2 THRB TMC1 TMIE TMPRSS3 TUB
USH1C USH1G WHRN
